# hsa-miR-520h

Organism: Homo sapiens
Source: DIANA-TarBase v9

Targets supported by HITS-CLIP (29):
ADAM9 ALCAM ARHGAP26 CDK6 CTAGE9 DNAJB14 FBXO5 FLRT3 GSK3B GSPT1 ITGAV JARID2 LYPLA2 MAP3K2 MBTPS2 MTARC1 OSBPL10 PGBD1 PRRC2B PTEN RAB11B RAB8B RHOBTB3 RHOT1 SLC25A25
SMIM19 TGFBR3 TTC21B UCHL5

Targets supported by HITS-CLIP, PAR-CLIP (1):
DBN1

Targets supported by Luciferase Reporter Assay (2):
- CDKN1A (cyclin dependent kinase inhibitor 1A)
- VEGFA (vascular endothelial growth factor A)

Targets supported by Microarrays (2):
SMAD6, ABCG2

Targets supported by PAR-CLIP (127):
- ANKRD11 (ankyrin repeat domain 11)
- RASL11B (RAS like family 11 member B)
- GEMIN5 (gem nuclear organelle associated protein 5)
- CEP350 (centrosomal protein 350)
- PRR14L (proline rich 14 like)
- KLHL15 (kelch like family member 15)
- MORC3 (MORC family CW-type zinc finger 3)
- TMED10 (transmembrane p24 trafficking protein 10)
- DYNC1H1 (dynein cytoplasmic 1 heavy chain 1)
- MARCKS (myristoylated alanine rich protein kinase C substrate)
- PRP4K (pre-mRNA processing factor kinase PRP4K)
- G3BP1 (G3BP stress granule assembly factor 1)
- NUCKS1 (nuclear casein kinase and cyclin dependent kinase substrate 1)
- SDAD1 (SDA1 domain containing 1)
- PHLDA1 (pleckstrin homology like domain family A member 1)
- MSANTD4 (Myb/SANT DNA binding domain containing 4 with coiled-coils)
- IKZF5 (IKAROS family zinc finger 5)
- CCNB1 (cyclin B1)
- CREB1 (cAMP responsive element binding protein 1)
- B2M (beta-2-microglobulin)
- EZR (ezrin)
- IFT38 (intraflagellar transport 38)
- GLCE (glucuronic acid epimerase)
- DSEL (dermatan sulfate epimerase like)
- GOLGA8B (golgin A8 family member B)
- MAN1A1 (mannosidase alpha class 1A member 1)
- NACC2 (NACC family member 2)
- DDX6 (DEAD-box helicase 6)
- RBPJ (recombination signal binding protein for immunoglobulin kappa J region)
- ABCC3 (ATP binding cassette subfamily C member 3)
- EIF4G2 (eukaryotic translation initiation factor 4 gamma 2)
- CELF1 (CUGBP Elav-like family member 1)
- LDLR (low density lipoprotein receptor)
- SRPK1 (SRSF protein kinase 1)
- TULP4 (TUB like protein 4)
- ZBED6 (zinc finger BED-type containing 6)
- OGA (O-GlcNAcase)
- ZNF597 (zinc finger protein 597)
- SOX11 (SRY-box transcription factor 11)
- DNMT3B (DNA methyltransferase 3 beta)
- ELAVL1 (ELAV like RNA binding protein 1)
- SPC24 (SPC24 component of NDC80 kinetochore complex)
- TOP1MT (DNA topoisomerase I mitochondrial)
- CALR (calreticulin)
- PHAF1 (phagophore assembly factor 1)
- PPP2R2A (protein phosphatase 2 regulatory subunit Balpha)
- EFCAB14 (EF-hand calcium binding domain 14)
- KPNA2 (karyopherin subunit alpha 2)
- PRPF19 (pre-mRNA processing factor 19)
- AP2M1 (adaptor related protein complex 2 subunit mu 1)
- SAMTOR (S-adenosylmethionine sensor upstream of mTORC1)
- AMD1 (adenosylmethionine decarboxylase 1)
- HBP1 (HMG-box transcription factor 1)
- CHD4 (chromodomain helicase DNA binding protein 4)
- CEBPG (CCAAT enhancer binding protein gamma)
- HSPA5 (heat shock protein family A (Hsp70) member 5)
- GALNT7 (polypeptide N-acetylgalactosaminyltransferase 7)
- ZBTB44 (zinc finger and BTB domain containing 44)
- PROSER1 (proline and serine rich 1)
- MEF2D (myocyte enhancer factor 2D)
- MAPDA (N6-Methyl-AMP deaminase)
- MSH6 (mutS homolog 6)
- ONECUT2 (one cut homeobox 2)
- CUX1 (cut like homeobox 1)
- PRKACB (protein kinase cAMP-activated catalytic subunit beta)
- RBSN (rabenosyn, RAB effector)
- NFRKB (nuclear factor related to kappaB binding protein)
- TNRC6A (trinucleotide repeat containing adaptor 6A)
- MTREX (Mtr4 exosome RNA helicase)
- NOTCH2 (notch receptor 2)
- CLTC (clathrin heavy chain)
- G3BP2 (G3BP stress granule assembly factor 2)
- BCOR (BCL6 corepressor)
- CKAP2 (cytoskeleton associated protein 2)
- DCUN1D1 (defective in cullin neddylation 1 domain containing 1)
- HIF1A (hypoxia inducible factor 1 subunit alpha)
- CCN1 (cellular communication network factor 1)
- ITGA6 (integrin subunit alpha 6)
- BCL11A (BCL11 transcription factor A)
- NBEAL2 (neurobeachin like 2)
- BCAS2 (BCAS2 pre-mRNA processing factor)
- AFTPH (aftiphilin)
- SRSF7 (serine and arginine rich splicing factor 7)
- ZMAT3 (zinc finger matrin-type 3)
- NAP1L1 (nucleosome assembly protein 1 like 1)
- PAFAH1B1 (platelet activating factor acetylhydrolase 1b regulatory subunit 1)
- PSME4 (proteasome activator subunit 4)
- VIM (vimentin)
- ZBTB7A (zinc finger and BTB domain containing 7A)
- FOXK2 (forkhead box K2)
- SYPL1 (synaptophysin like 1)
- ERH (ERH mRNA splicing and mitosis factor)
- HCN1 (hyperpolarization activated cyclic nucleotide gated potassium channel 1)
- TRIM71 (tripartite motif containing 71)
- TMPRSS13 (transmembrane serine protease 13)
- PDIK1L (PDLIM1 interacting kinase 1 like)
- DGKD (diacylglycerol kinase delta)
- PRKDC (protein kinase, DNA-activated, catalytic subunit)
- BRD4 (bromodomain containing 4)
- PDIA3 (protein disulfide isomerase family A member 3)
- LYPD6 (LY6/PLAUR domain containing 6)
- PRDM14 (PR/SET domain 14)
- EPHA1 (EPH receptor A1)
- HIPK1 (homeodomain interacting protein kinase 1)
- NUP58 (nucleoporin 58)
- NDUFA11 (NADH:ubiquinone oxidoreductase subunit A11)
- HNRNPF (heterogeneous nuclear ribonucleoprotein F)
- ZNF280B (zinc finger protein 280B)
- MDM4 (MDM4 regulator of p53)
- LPAR4 (lysophosphatidic acid receptor 4)
- ASXL2 (ASXL transcriptional regulator 2)
- MYLIP (myosin regulatory light chain interacting protein)
- RMND5A (required for meiotic nuclear division 5 homolog A)
- CXCR3 (C-X-C motif chemokine receptor 3)
- CST3 (cystatin C)
- SNX30 (sorting nexin family member 30)
- ZNF703 (zinc finger protein 703)
- CTDNEP1 (CTD nuclear envelope phosphatase 1)
- RPL11 (ribosomal protein L11)
- ARPC2 (actin related protein 2/3 complex subunit 2)
- ANKRD10 (ankyrin repeat domain 10)
- RBFA (ribosome binding factor A)
- PLA2R1 (phospholipase A2 receptor 1)
- TNRC6B (trinucleotide repeat containing adaptor 6B)
- PRDX1 (peroxiredoxin 1)
- CDV3 (CDV3 homolog)
- STC1 (stanniocalcin 1)
